detection of mechanical stimulus involved in sensory perception (GO:0050974)
Danio rerio, FishEnrichr library GO Biological Process 2018

Set type: genes annotated to a Gene Ontology biological process

Genes (17):
pcdh15a trpa1a ap1b1 cacna1da lhfpl5a cdh23 trpn1 tmc2b trpa1b myo6b myo7aa pigu pigk chm tmc2a tomt tmem132e
